Organism: Dictyostelium discoideum
Source: Gene Ontology annotations
Aspect: biological process
Evidence codes: IBA biological aspect of ancestor

Genes annotated directly (1):
- arpF (actin related protein 6): involved in, IBA

Further genes annotated to more specific terms (3):
- DDB_G0292960 (hypothetical protein)
- sir2A (NAD(+)-dependent deacetylase, silent information regulator protein family protein)
- sir2C (NAD(+)-dependent deacetylase, silent information regulator protein family protein)

GO term: nucleolus organization
A process that is carried out at the cellular level which results in the assembly, arrangement of constituent parts, or disassembly of the nucleolus.
Identifier: GO:0007000
Synonyms: nucleolus organisation
Parent terms: is a nucleus organization
Child terms with annotated genes: nucleolar chromatin organization (3)
